NDST1-AS1
Homo sapiens, Enrichr library lncHUB lncRNA Co-Expression

Set type: genes whose expression correlates most with the named gene across public RNA-seq samples
Resource: https://amp.pharm.mssm.edu/lnchub/

Genes (100):
- PON1 (paraoxonase 1)
- C17orf100 (chromosome 17 open reading frame 100)
- ACBD4 (acyl-CoA binding domain containing 4)
- HJV (hemojuvelin BMP co-receptor)
- NPB (neuropeptide B)
- F7 (coagulation factor VII)
- UPB1 (beta-ureidopropionase 1)
- PLA2G12B (phospholipase A2 group XIIB)
- SMLR1 (small leucine rich protein 1)
- MST1 (macrophage stimulating 1)
- HAAO (3-hydroxyanthranilate 3,4-dioxygenase)
- CFHR2 (complement factor H related 2)
- ITIH3 (inter-alpha-trypsin inhibitor heavy chain 3)
- IGSF23 (immunoglobulin superfamily member 23)
- APOA2 (apolipoprotein A2)
- A1BG (alpha-1-B glycoprotein)
- APOC4 (apolipoprotein C4)
- RBP4 (retinol binding protein 4)
- HPR (haptoglobin-related protein)
- GLYCTK (glycerate kinase)
- MMAB (metabolism of cobalamin associated B)
- LECT2 (leukocyte cell derived chemotaxin 2)
- CCL16 (C-C motif chemokine ligand 16)
- APOC4-APOC2 (APOC4-APOC2 readthrough (NMD candidate))
- AGMO (alkylglycerol monooxygenase)
- DNAJC30 (DnaJ heat shock protein family (Hsp40) member C30)
- SLC38A3 (solute carrier family 38 member 3)
- KLKB1 (kallikrein B1)
- SERPINA4 (serpin family A member 4)
- GALR3 (galanin receptor 3)
- C4BPB (complement component 4 binding protein beta)
- ANG (angiogenin)
- FUOM (fucose mutarotase)
- GAMT (guanidinoacetate N-methyltransferase)
- HINT2 (histidine triad nucleotide binding protein 2)
- SERPIND1 (serpin family D member 1)
- PLIN5 (perilipin 5)
- FTCD (formimidoyltransferase cyclodeaminase)
- SLC13A5 (solute carrier family 13 member 5)
- ITIH1 (inter-alpha-trypsin inhibitor heavy chain 1)
- IL27 (interleukin 27)
- HSPB9 (heat shock protein family B (small) member 9)
- TCP10L (t-complex 10 like)
- SERPINF2 (serpin family F member 2)
- SLC27A5 (solute carrier family 27 member 5)
- ASGR2 (asialoglycoprotein receptor 2)
- RGN (regucalcin)
- TMPRSS6 (transmembrane serine protease 6)
- ITIH4 (inter-alpha-trypsin inhibitor heavy chain 4)
- DDTL (D-dopachrome tautomerase like)
- SMIM2 (small integral membrane protein 2)
- MLXIPL (MLX interacting protein like)
- HPX (hemopexin)
- ETFB (electron transfer flavoprotein subunit beta)
- RTP3 (receptor transporter protein 3)
- ABCG8 (ATP binding cassette subfamily G member 8)
- APOC2 (apolipoprotein C2)
- PFKFB1 (6-phosphofructo-2-kinase/fructose-2,6-biphosphatase 1)
- AMBP (alpha-1-microglobulin/bikunin precursor)
- APOA5 (apolipoprotein A5)
- ATOX1 (antioxidant 1 copper chaperone)
- ABHD1 (abhydrolase domain containing 1)
- AGXT (alanine--glyoxylate aminotransferase)
- TMCO6 (transmembrane and coiled-coil domains 6)
- ADH6 (alcohol dehydrogenase 6 (class V))
- ABCG5 (ATP binding cassette subfamily G member 5)
- C8G (complement C8 gamma chain)
- RARRES2 (retinoic acid receptor responder 2)
- APOC3 (apolipoprotein C3)
- MAT1A (methionine adenosyltransferase 1A)
- CLDN14 (claudin 14)
- PRAP1 (proline rich acidic protein 1)
- APOM (apolipoprotein M)
- PIPOX (pipecolic acid and sarcosine oxidase)
- SARDH (sarcosine dehydrogenase)
- HSD17B8 (hydroxysteroid 17-beta dehydrogenase 8)
- APOA1 (apolipoprotein A1)
- MASP2 (MBL associated serine protease 2)
- PXMP2 (peroxisomal membrane protein 2)
- IGFBP1 (insulin like growth factor binding protein 1)
- PECR (peroxisomal trans-2-enoyl-CoA reductase)
- C8A (complement C8 alpha chain)
- DCXR (dicarbonyl and L-xylulose reductase)
- VTN (vitronectin)
- GALK1 (galactokinase 1)
- F12 (coagulation factor XII)
- CYP27A1 (cytochrome P450 family 27 subfamily A member 1)
- DDT (D-dopachrome tautomerase)
- APOC1 (apolipoprotein C1)
- SERPINC1 (serpin family C member 1)
- APOH (apolipoprotein H)
- NR1I3 (nuclear receptor subfamily 1 group I member 3)
- F2 (coagulation factor II, thrombin)
- CA5A (carbonic anhydrase 5A)
- CYP2D6 (cytochrome P450 family 2 subfamily D member 6 (gene/pseudogene))
- CPB2 (carboxypeptidase B2)
- PCYT2 (phosphate cytidylyltransferase 2, ethanolamine)
- PROC (protein C, inactivator of coagulation factors Va and VIIIa)
- ASGR1 (asialoglycoprotein receptor 1)
- F11 (coagulation factor XI)
